Organism: Rattus norvegicus
Source: Gene Ontology annotations
Aspect: cellular component
Evidence codes: IBA biological aspect of ancestor

Genes annotated directly (2):
- Kmt2e (lysine methyltransferase 2E): part of, IBA
- Setd5 (SET domain containing 5): part of, IBA

GO term: Rpd3L-Expanded complex
A protein complex that contains a histone deacetylase and is part of the chromatin remodeling machinery. In Saccharomyces cerevisiae this complex contains the Rpd3p, Sin3p, Ume1p, Pho23p, Sap30p, Sds3p, Cti6p, Rxt2p, Rxt3p, Dep1p, Ume6p, Ash1p, Dot6p, Snt1, Sif2p, Set3p, Hos2p, Tos4p and Tod6p proteins.
Identifier: GO:0070210
Synonyms: Clr6-LE complex
Parent terms: is a histone deacetylase complex; part of nuclear chromosome; part of chromatin
